# Chronic Pain Syndrome

Organism: Homo sapiens
Source: Harmonizome dataset DisGeNET Gene-Disease Associations
Set type: disease
Association: gene-disease associations curated from genetic association studies
Measurement: genetic association by data aggregation from genome-wide association and other genetic association studies

Genes (9):
- AR (androgen receptor)
- COMT (catechol-O-methyltransferase)
- OPRM1 (opioid receptor mu 1)
- POMC (proopiomelanocortin)
- SCN9A (sodium voltage-gated channel alpha subunit 9)
- TBPL1 (TATA-box binding protein like 1)
- TP63 (tumor protein p63)
- TRPV1 (transient receptor potential cation channel subfamily V member 1)
- TYRP1 (tyrosinase related protein 1)

Link: https://www.disgenet.org/browser/0/1/0/C1298685
